# developmental and epileptic encephalopathy 7

Organism: Caenorhabditis elegans
Source: Alliance of Genome Resources disease annotations
Evidence codes: IEA electronic annotation

A developmental and epileptic encephalopathy characterized by infantile onset of refractory seizures, delayed neurological development, and persistent neurologic abnormalities that has material basis in heterozygous mutation in the KCNQ2 gene on chromosome 20q13.

Associated genes (1):
- kqt-1 (Potassium voltage-gated channel subfamily KQT member 5): implicated via orthology, IEA based on KCNQ (Dme), KCNQ2 (Hsa), Kcnq2 (Mmu)

Identifier: DOID:0080462
Synonyms: DEE7; early infantile epileptic encephalopathy 7; EIEE7; KCNQ2-related epileptic encephalopathy; KCNQ2-related neonatal epileptic encephalopathy
Parent terms: is a early infantile epileptic encephalopathy; is a autosomal dominant disease; is a developmental and epileptic encephalopathy
